Organism: Mus musculus
Source: TransmiR v3, ChIP-seq

Level 1: binding at a predicted promoter (9):
mmu-mir-101c, mmu-mir-106b, mmu-mir-1945, mmu-mir-21a, mmu-mir-25, mmu-mir-3473b, mmu-mir-6903, mmu-mir-7237, mmu-mir-93

Level 2: binding at a promoter supported by high-throughput data (17):
mmu-mir-152 mmu-mir-1839 mmu-mir-1929 mmu-mir-1930 mmu-mir-22 mmu-mir-3084-2 mmu-mir-320 mmu-mir-574 mmu-mir-6905 mmu-mir-6910 mmu-mir-6946 mmu-mir-697 mmu-mir-6984 mmu-mir-6992 mmu-mir-7009 mmu-mir-7052 mmu-mir-7225

Transcription factor: Creb3l2 (cAMP responsive element binding protein 3-like 2)
